Organism: Gallus gallus
Source: Gene Ontology annotations
Aspect: molecular function
Evidence codes: IDA direct assay; IEA electronic annotation; ISS sequence or structural similarity

Genes annotated directly (8):
- A0A8V0ZRJ7: enables, IEA
- OVOB (ovomucin subunit beta): enables, IDA; IEA
- PTX3 (pentraxin 3): enables, IEA
- A0A8V1A3Y0: enables, IEA
- HSP90AA1 (heat shock protein 90 alpha family class A member 1): enables, IDA (has input UniProtKB:Q9WR38-PRO_5000055429) PMID:17522206
- HIPK2 (homeodomain interacting protein kinase 2): enables, ISS; IEA
- OVOA (ovomucin subunit alpha): enables, IDA; IEA
- ANXA2 (annexin A2): enables, IDA PMID:26221766

GO term: virion binding
Binding to a virion, either by binding to components of the capsid or the viral envelope.
Identifier: GO:0046790
Parent terms: is a protein binding
